Organism: Homo sapiens
Source: miEAA, GO Annotations indirect mature

microRNAs (298):
hsa-miR-302f, hsa-miR-548d-3p, hsa-miR-6089, hsa-miR-431-5p, hsa-miR-3909, hsa-miR-153-5p, hsa-miR-487a-3p, hsa-miR-548h-3p, hsa-miR-548j-5p, hsa-miR-4635, hsa-miR-1250-3p, hsa-miR-345-5p, hsa-miR-3155a, hsa-miR-19a-3p, hsa-miR-4668-5p, hsa-miR-4433a-3p, hsa-miR-548az-5p, hsa-miR-6869-5p, hsa-miR-6734-3p, hsa-miR-324-3p, hsa-miR-3664-3p, hsa-miR-6165, hsa-miR-548t-5p, hsa-miR-1468-3p, hsa-miR-4259,
hsa-miR-6804-5p, hsa-miR-125b-2-3p, hsa-miR-6856-5p, hsa-miR-4666b, hsa-miR-4768-5p, hsa-miR-510-5p, hsa-miR-548a-5p, hsa-miR-3169, hsa-miR-296-3p, hsa-miR-4529-5p, hsa-miR-4649-3p, hsa-miR-3667-3p, hsa-miR-29b-3p, hsa-miR-4327, hsa-miR-6809-3p, hsa-miR-411-5p, hsa-miR-5196-3p, hsa-miR-3153, hsa-miR-1236-3p, hsa-miR-18a-5p, hsa-miR-4715-5p, hsa-miR-26b-5p, hsa-miR-3165, hsa-miR-5696, hsa-miR-6817-5p,
hsa-miR-6071, hsa-miR-4793-5p, hsa-miR-548aj-5p, hsa-miR-548ae-5p, hsa-miR-6769b-3p, hsa-miR-20a-3p, hsa-miR-513c-5p, hsa-miR-548ad-5p, hsa-miR-4457, hsa-miR-4716-5p, hsa-miR-19b-3p, hsa-miR-5571-3p, hsa-miR-6849-3p, hsa-miR-1827, hsa-miR-4723-3p, hsa-miR-3177-5p, hsa-miR-127-5p, hsa-miR-519e-5p, hsa-miR-548bb-5p, hsa-miR-548y, hsa-miR-1-3p, hsa-miR-324-5p, hsa-miR-6865-3p, hsa-miR-155-5p, hsa-miR-6884-5p,
hsa-miR-6510-5p, hsa-miR-124-3p, hsa-miR-548c-5p, hsa-miR-511-5p, hsa-miR-6817-3p, hsa-miR-30c-5p, hsa-miR-548ab, hsa-miR-4758-3p, hsa-miR-188-5p, hsa-miR-4794, hsa-miR-548am-5p, hsa-miR-4768-3p, hsa-miR-4684-5p, hsa-miR-5699-5p, hsa-miR-24-3p, hsa-miR-548o-5p, hsa-miR-4690-5p, hsa-miR-5100, hsa-miR-130b-3p, hsa-miR-1180-3p, hsa-miR-4709-3p, hsa-miR-4793-3p, hsa-miR-877-5p, hsa-miR-4755-3p, hsa-miR-6832-5p,
hsa-miR-4667-5p, hsa-miR-30c-2-3p, hsa-miR-548au-5p, hsa-miR-548aw, hsa-miR-665, hsa-miR-4686, hsa-miR-548w, hsa-miR-4328, hsa-miR-34a-5p, hsa-miR-6833-3p, hsa-miR-192-5p, hsa-miR-5688, hsa-miR-1277-5p, hsa-miR-93-5p, hsa-miR-3922-5p, hsa-miR-7975, hsa-miR-548aq-5p, hsa-miR-548ap-5p, hsa-miR-92a-3p, hsa-miR-4799-5p, hsa-miR-25-3p, hsa-miR-375-3p, hsa-miR-4691-5p, hsa-miR-1231, hsa-miR-512-5p,
hsa-miR-548as-5p, hsa-miR-497-3p, hsa-miR-548x-5p, hsa-miR-3120-3p, hsa-miR-590-3p, hsa-miR-514b-5p, hsa-miR-548bb-3p, hsa-miR-548aa, hsa-miR-6888-5p, hsa-miR-8089, hsa-miR-4274, hsa-miR-4478, hsa-miR-17-5p, hsa-miR-3127-3p, hsa-miR-4764-5p, hsa-miR-4700-5p, hsa-miR-190a-3p, hsa-miR-524-5p, hsa-miR-4727-5p, hsa-miR-3668, hsa-miR-363-5p, hsa-miR-137-3p, hsa-miR-744-5p, hsa-miR-4659b-3p, hsa-miR-4732-5p,
hsa-miR-32-5p, hsa-miR-664a-5p, hsa-miR-154-3p, hsa-miR-106b-5p, hsa-miR-7158-5p, hsa-miR-485-5p, hsa-miR-196b-5p, hsa-miR-26a-5p, hsa-miR-4704-3p, hsa-miR-331-3p, hsa-miR-23b-3p, hsa-miR-7160-5p, hsa-miR-548ak, hsa-miR-7852-3p, hsa-miR-507, hsa-miR-5011-5p, hsa-miR-4759, hsa-miR-548n, hsa-miR-548z, hsa-miR-5580-3p, hsa-miR-4495, hsa-miR-548f-5p, hsa-miR-942-5p, hsa-miR-548ac, hsa-miR-3134,
hsa-miR-6825-5p, hsa-miR-5693, hsa-miR-6881-3p, hsa-miR-513b-5p, hsa-miR-183-5p, hsa-miR-892c-3p, hsa-miR-6807-5p, hsa-miR-4769-3p, hsa-miR-6852-3p, hsa-miR-7110-3p, hsa-miR-8083, hsa-miR-181a-5p, hsa-miR-4753-5p, hsa-miR-3183, hsa-miR-548h-5p, hsa-miR-7111-3p, hsa-miR-499b-3p, hsa-miR-4325, hsa-miR-450b-5p, hsa-miR-557, hsa-miR-6733-5p, hsa-miR-450a-1-3p, hsa-miR-335-5p, hsa-miR-8080, hsa-miR-215-5p,
hsa-miR-499a-3p, hsa-miR-4425, hsa-miR-378a-5p, hsa-miR-142-3p, hsa-miR-6515-3p, hsa-miR-4670-3p, hsa-miR-320a-3p, hsa-miR-548t-3p, hsa-miR-186-5p, hsa-miR-520d-5p, hsa-miR-205-5p, hsa-miR-548ay-5p, hsa-miR-452-5p, hsa-miR-513a-5p, hsa-miR-6756-3p, hsa-miR-6866-3p, hsa-miR-6758-5p, hsa-miR-767-3p, hsa-miR-5690, hsa-miR-197-3p, hsa-miR-4683, hsa-miR-4676-3p, hsa-miR-6792-3p, hsa-miR-3182, hsa-let-7b-5p,
hsa-miR-2392, hsa-miR-4711-3p, hsa-miR-3680-3p, hsa-miR-541-5p, hsa-miR-484, hsa-miR-6780a-3p, hsa-miR-501-5p, hsa-miR-16-5p, hsa-miR-92b-3p, hsa-miR-637, hsa-miR-548b-5p, hsa-miR-664b-3p, hsa-miR-873-3p, hsa-miR-629-3p, hsa-miR-335-3p, hsa-miR-6875-3p, hsa-miR-515-5p, hsa-miR-6830-3p, hsa-miR-520f-5p, hsa-miR-6499-5p, hsa-miR-6739-5p, hsa-miR-3185, hsa-miR-5011-3p, hsa-miR-6507-5p, hsa-miR-4786-5p,
hsa-miR-1288-5p, hsa-miR-1226-3p, hsa-miR-548i, hsa-miR-6828-3p, hsa-miR-575, hsa-miR-132-3p, hsa-miR-539-5p, hsa-miR-4676-5p, hsa-miR-5571-5p, hsa-miR-1247-3p, hsa-miR-3163, hsa-miR-3155b, hsa-miR-100-5p, hsa-miR-3616-5p, hsa-miR-136-5p, hsa-miR-6745, hsa-miR-493-5p, hsa-miR-196a-5p, hsa-miR-3189-5p, hsa-miR-7155-5p, hsa-miR-3929, hsa-miR-548g-5p, hsa-miR-495-3p, hsa-miR-3117-3p, hsa-miR-4284,
hsa-miR-140-3p, hsa-miR-548ap-3p, hsa-miR-548ar-5p, hsa-miR-654-3p, hsa-miR-573, hsa-miR-4753-3p, hsa-miR-615-3p, hsa-miR-559, hsa-miR-25-5p, hsa-miR-181b-5p, hsa-miR-3145-3p, hsa-miR-4722-5p, hsa-miR-548d-5p, hsa-miR-579-3p, hsa-miR-340-5p, hsa-miR-3121-5p, hsa-miR-384, hsa-miR-6868-3p, hsa-miR-6873-3p, hsa-miR-7703, hsa-miR-6788-3p, hsa-miR-4659a-3p, hsa-miR-4695-5p

microRNA set: regulation of cell division (GO:0051302)
